Cell type: Lymphatic endothelial cell, Cardiac atrium
Species: Homo sapiens
Database: CellMarker 2.0
Cell Ontology: CL:0002138
Papers: Transcriptional and Cellular Diversity of the Human Heart. Circulation 2020 (PMID 32403949)
Tissue: Cardiac atrium
Condition: normal

Marker genes (3):
- PDPN (podoplanin): review (PMID 32403949)
- FLT4 (fms related receptor tyrosine kinase 4): review (PMID 32403949)
- PROX1 (prospero homeobox 1): review (PMID 32403949)
